GO term: mitochondrial magnesium ion transmembrane transport
Species: Aspergillus nidulans FGSC A4
Database: Gene Ontology annotations
Description: The process in which a magnesium ion (Mg2+) is transported across a mitochondrial membrane, into or out of the mitochondrion.
Identifier: GO:0045016
Parent terms: is a magnesium ion transmembrane transport
Child terms with annotated genes: magnesium ion export from mitochondrion (1)
Aspect: biological process
Evidence codes: IBA biological aspect of ancestor; IEA electronic annotation

Genes annotated directly (2):
- ANIA_11107 (CorA family magnesium transporter): involved in, IBA; IEA
- ANIA_07826 (CorA family magnesium transporter): involved in, IBA

Further genes annotated to more specific terms (1):
- ANIA_06690 (putative mitochondrial carrier protein)
